GO0042698 ovulation cycle
Mus musculus, miEAA, miRWalk GO mature

microRNAs (3):
mmu-miR-30a-5p, mmu-miR-34b-5p, mmu-miR-7b-5p
